Increased Circulating Interferon-Gamma Level MP:0008577
Mus musculus, Enrichr library MGI Mammalian Phenotype Level 4 2024

Set type: genes associated with a phenotype
Resource: http://www.informatics.jax.org/

Genes (42):
Ace2 Cav1 CCL13 Cd44 Dhx58 Dusp1 Dusp22 Foxp3 Gnai2 Gpr183 Ifngr1 Il10 Il18bp Il27ra Irf1 Irgm1 Lgals3bp Lyn Mavs Mmp9 Mst1r Mta2 Muc5ac Nfil3 Pcsk1
Pip4k2c Pld4 Prf1 Ptpn6 Rab27a Ramp1 Samsn1 Sirt3 Snrnp40 Socs1 Socs2 Stat1 Stx11 Tlr7 TNFRSF10A Trp53 Vav1
